Organism: Homo sapiens
Source: Enrichr library Rummagene transcription factors
Set type: gene sets mined from supplementary tables of open-access papers
Resource: https://rummagene.com/

Genes (18):
- ACTN2 (actinin alpha 2)
- BMP4 (bone morphogenetic protein 4)
- CXCR4 (C-X-C motif chemokine receptor 4)
- FGF10 (fibroblast growth factor 10)
- GATA4 (GATA binding protein 4)
- GATA6 (GATA binding protein 6)
- HAND1 (heart and neural crest derivatives expressed 1)
- HAND2 (heart and neural crest derivatives expressed 2)
- HCN4 (hyperpolarization activated cyclic nucleotide gated potassium channel 4)
- ISL1 (ISL LIM homeobox 1)
- MEF2C (myocyte enhancer factor 2C)
- MESP1 (mesoderm posterior bHLH transcription factor 1)
- NKX2-5 (NK2 homeobox 5)
- PRRX1 (paired related homeobox 1)
- RYR2 (ryanodine receptor 2)
- TBX1 (T-box transcription factor 1)
- TNNT2 (troponin T2, cardiac type)
- TTN (titin)

Gene list: PMC8140076-41467 2021 23294 MOESM3 ESM.xlsx-Cardiogenesis-TBX5 TBX5
Study: PMC8140076
